MTNR1A
Homo sapiens, Harmonizome dataset Pathway Commons Protein-Protein Interactions

melatonin receptor 1A. This gene encodes one of two high affinity forms of a receptor for melatonin, the primary hormone secreted by the pineal gland. This receptor is a G-protein coupled, 7-transmembrane receptor that is responsible for melatonin effects on mammalian circadian rhythm and reproductive alterations affected by day length. The receptor is an integral membrane protein that is readily detectable and localized to two specific regions of the brain. The hypothalamic suprachiasmatic nucleus appears to be involved in circadian rhythm while the hypophysial pars tuberalis may be responsible for the reproductive effects of melatonin. [provided by RefSeq, Jul 2008] (NCBI Entrez Gene Database, 4543)

Link: http://www.ncbi.nlm.nih.gov/gene/4543
Set type: interacting protein
Association: protein-protein associations from low-throughput or high-throughput protein-protein interaction data
Measurement: association by data aggregation

Genes (27):
- CALR (calreticulin)
- CANX (calnexin)
- CNP (2',3'-cyclic nucleotide 3' phosphodiesterase)
- DPM1 (dolichyl-phosphate mannosyltransferase subunit 1, catalytic)
- EEF1G (eukaryotic translation elongation factor 1 gamma)
- FLNA (filamin A)
- GNA11 (G protein subunit alpha 11)
- GNA13 (G protein subunit alpha 13)
- GNAI1 (G protein subunit alpha i1)
- GNAI2 (G protein subunit alpha i2)
- GNAI3 (G protein subunit alpha i3)
- GNB1 (G protein subunit beta 1)
- GNB4 (G protein subunit beta 4)
- GPR50 (G protein-coupled receptor 50)
- HNRNPA0 (heterogeneous nuclear ribonucleoprotein A0)
- HSPA5 (heat shock protein family A (Hsp70) member 5)
- IRS4 (insulin receptor substrate 4)
- LRRC59 (leucine rich repeat containing 59)
- MTNR1B (melatonin receptor 1B)
- PDIA6 (protein disulfide isomerase family A member 6)
- PGRMC1 (progesterone receptor membrane component 1)
- RAB10 (RAB10, member RAS oncogene family)
- RAC1 (Rac family small GTPase 1)
- RAP1A (RAP1A, member of RAS oncogene family)
- RGS20 (regulator of G protein signaling 20)
- TMEM33 (transmembrane protein 33)
- VAPB (VAMP associated protein B and C)
